Gene list: OXSR1
Species: Homo sapiens
Database: Harmonizome dataset Pathway Commons Protein-Protein Interactions
Description: oxidative stress responsive 1. The product of this gene belongs to the Ser/Thr protein kinase family of proteins. It regulates downstream kinases in response to environmental stress, and may play a role in regulating the actin cytoskeleton. [provided by RefSeq, Jul 2008] (NCBI Entrez Gene Database, 9943)
Link: http://www.ncbi.nlm.nih.gov/gene/9943
Set type: interacting protein
Association: protein-protein associations from low-throughput or high-throughput protein-protein interaction data
Measurement: association by data aggregation

Genes (1379):
AARS1, ABAT, ABCF1, ABCF3, ABI1, ABR, ACAA1, ACACA, ACAD9, ACAP2, ACIN1, ACLY, ACO2, ACSF2, ACSL4, ACSS2, ACTA2, ACTB, ACTC1, ACTG1, ACTL6A, ACTN1, ACTN4, ACTR1A, ACTR2,
ADNP, ADRM1, ADSL, AFG2A, AFG2B, AGK, AGR2, AHNAK, AIFM1, AIMP1, AKAP8, ALDOA, ALDOC, ALYREF, ANAPC1, ANAPC2, ANAPC7, ANKFY1, ANLN, ANP32A, ANP32B, ANPEP, ANXA11, ANXA2, ANXA6,
ANXA7, ANXA9, AP1B1, AP1S1, AP2A1, AP2A2, AP2B1, AP2M1, AP3B1, AP3D1, AP3M1, AP3S1, APBB1IP, APEX1, API5, APP, APPL2, AQR, ARAF, ARAP1, ARAP3, ARCN1, ARF1, ARF4, ARF5,
ARF6, ARFGEF1, ARFGEF2, ARFIP1, ARFRP1, ARGLU1, ARHGAP1, ARHGAP17, ARHGAP18, ARHGAP8, ARHGDIB, ARHGEF1, ARHGEF10L, ARHGEF2, ARHGEF26, ARID1A, ARL15, ARL2, ARL5A, ARL6IP1, ARL8B, ARPC4, ARRB1, ASAH1, ASNS,
ATG3, ATIC, ATM, ATP2A2, ATP5F1B, ATP6V0C, ATP6V1A, ATP6V1B2, ATP6V1C2, ATP6V1D, ATP6V1E1, ATP6V1H, ATR, ATRX, AURKA, AURKB, BABAM1, BABAM2, BAG6, BAIAP2, BAZ1A, BCAP31, BCAS2, BCL7C, BCLAF1,
BID, BIN1, BLM, BLOC1S1, BLOC1S2, BLOC1S4, BMPR1B, BNIP1, BPNT1, BRD2, BRD4, BRD7, BRD8, BRIX1, BTAF1, BTF3L4, BUB1, BUB1B, BUB3, BZW1, BZW2, C11orf58, CAB39, CAD, CALM1,
CALR, CAND1, CAPG, CAPZA1, CAPZA2, CAPZB, CARD10, CASK, CASP3, CBS, CCDC22, CCNB1, CCNT1, CCT2, CCT3, CCT4, CCT5, CCT6A, CCT7, CCT8, CD9, CDC16, CDC20, CDC23, CDC27,
CDC42, CDC42BPB, CDC42BPG, CDC42SE2, CDC5L, CDC73, CDIPT, CDK1, CDK11A, CDK12, CDK2, CDK3, CDK5, CDK9, CDKN2AIP, CES2, CFL1, CHD1L, CHD3, CHD4, CHD7, CHD8, CHEK1, CHERP, CHMP6,
CHP1, CIB1, CISD2, CKAP5, CLASP1, CLASP2, CLCN7, CLIC1, CLINT1, CLN5, CLP1, CLPB, CLTA, CLTC, CLTCL1, CNDP2, CNOT1, CNOT10, CNOT12, CNOT3, COASY, COG1, COG3, COG4, COG5,
COG6, COPA, COPB1, COPB2, COPE, COPG1, COPG2, COPS2, COPS3, COPS4, COPS5, COPS6, COPS7A, COPS7B, COPS8, COPZ1, CPLX1, CPNE3, CPSF1, CPSF2, CPSF3, CPSF4, CPSF7, CS, CSE1L,
CSK, CSNK1D, CSNK2A2, CSTF3, CTNNA1, CTNND1, CTSA, CTSD, CTTN, CUL1, CUL2, CUL3, CUL4A, CUX1, CWC15, CYFIP1, DAGLB, DCPH1, DCTN1, DCTN2, DDB1, DDX1, DDX17, DDX19A, DDX19B,
DDX21, DDX23, DDX39A, DDX39B, DDX3X, DDX41, DDX42, DDX46, DDX47, DDX5, DDX6, DEPDC7, DGKQ, DHX15, DHX29, DHX8, DHX9, DIAPH1, DIAPH3, DIDO1, DMAP1, DNAAF5, DNAJA1, DNAJC13, DNM1L,
DNM2, DOCK1, DOCK2, DOCK5, DOCK8, DOP1B, DPF2, DRG1, DSP, DSTN, DTD1, DTNBP1, DTYMK, DUSP3, DYNC1H1, DYNC1I2, DYNC1LI1, DYNC1LI2, DYNLL1, DYNLRB1, EBNA1BP2, ECPAS, ECSIT, ECT2, EDC4,
EEF1A1, EEF1A2, EEF1G, EEF2, EEFSEC, EFHD2, EFTUD2, EGFR, EHD1, EHD4, EHMT1, EIF2B4, EIF2D, EIF2S1, EIF2S2, EIF2S3, EIF3B, EIF3E, EIF3G, EIF3H, EIF3I, EIF3L, EIF4A1, EIF4A2, EIF4A3,
EIF4G2, EIF4G3, EIF5B, ELAVL1, ELF2, ELMO1, ELMO3, ELP1, ENAH, ENO1, EPB41L2, EPB41L3, EPB41L5, EPHB2, EPPK1, EPS8L2, ERAL1, ERBB3, ERBIN, ERCC1, ERCC6L, ERGIC1, ERGIC2, ERLIN2, ESYT1,
ETF1, ETFA, ETV6, EWSR1, EXOC1, EXOC2, EXOC3, EXOC4, EXOC5, EXOC6, EXOC7, EXOC8, EXOSC10, EXOSC6, EXPH5, EZR, FAF1, FANCD2, FANCI, FASN, FEN1, FERMT1, FERMT2, FGD3, FGD4,
FHOD1, FIG4, FIP1L1, FIS1, FKBP1A, FLII, FLNA, FLNB, FLNC, FNBP1L, FNTB, FTSJ1, FUBP1, FUS, FYTTD1, G3BP2, G6PD, GADD45GIP1, GALC, GANAB, GAPDH, GAPVD1, GARS1, GATAD2A, GATAD2B,
GBA1, GBF1, GCN1, GDI1, GDI2, GEMIN4, GEMIN6, GLMN, GM2A, GMPS, GNA11, GNA14, GNAQ, GNAS, GNB3, GNE, GOLGA7, GOLGB1, GOLIM4, GOLPH3, GOLPH3L, GOLT1B, GOPC, GOSR1, GOSR2,
GOT1, GPA33, GPI, GPN1, GPRC5A, GPS2, GRTP1, GSDME, GSK3B, GSN, GSPT1, GTF2I, GTF3C1, GTF3C2, GTF3C3, GTF3C4, GTF3C5, GTPBP1, GTPBP4, GULP1, HADHA, HADHB, HAUS1, HAUS3, HAUS7,
HAX1, HBS1L, HDAC1, HDAC2, HDHD5, HDLBP, HEBP2, HELLS, HGS, HIC2, HIP1, HIP1R, HIRA, HLA-B, HLTF, HMGB1, HNRNPA0, HNRNPA1, HNRNPA2B1, HNRNPA3, HNRNPAB, HNRNPC, HNRNPD, HNRNPF, HNRNPH1,
HNRNPK, HNRNPM, HNRNPR, HNRNPU, HOOK1, HOOK2, HSP90AA1, HSP90AB1, HSP90B1, HSPA12A, HSPA1B, HSPA5, HSPA6, HSPA8, HSPA9, HSPB1, HSPD1, HSPE1, HSPH1, HTATSF1, HTT, HUWE1, HYOU1, IDH1, IDH2,
IK, ILF2, ILF3, ILK, INPP4B, INTS1, INTS12, INTS13, INTS3, INTS6, INTS8, IPO4, IPO5, IPO7, IPO9, IQGAP1, IQGAP2, IQGAP3, IRF9, IST1, ITPK1, JAK1, JUP, KANSL1, KDM1A,
KHDRBS1, KIF11, KIF21A, KIF27, KIF2C, KIF4A, KIF5B, KIFBP, KLC1, KLC2, KLC4, KMT2D, KNL1, KNTC1, KPNA1, KPNA2, KPNB1, KRT10, KRT18, KRT19, KRT77, KRT8, KTI12, KYNU, LAMP1,
LAMP2, LAMTOR3, LANCL1, LAP3, LAS1L, LASP1, LDHA, LDLRAP1, LEMD3, LENG9, LGALS4, LIMS1, LIN7C, LMNA, LMO7, LRBA, LRRC1, LRRC40, LRRC47, LRWD1, LSG1, LTN1, LUC7L2, LYN, MACF1,
MAD1L1, MAD2L1, MAGED2, MAGEE2, MAP1S, MAP2K2, MAP2K3, MAP2K4, MAP2K7, MAP7, MAPK1, MAPK13, MAPK14, MAPK3, MAPK8, MAPKAPK2, MARK2, MATR3, MBD3, MCM2, MCM5, MDH2, MDN1, MED12, MED12L,
MED14, MED16, MED4, MELK, METTL13, MINPP1, MLH1, MLKL, MOB1B, MOGS, MON2, MORF4L1, MORF4L2, MOSPD2, MPP2, MRE11, MROH1, MSH2, MSH6, MSN, MTA2, MTA3, MTHFD1, MTOR, MTREX,
MVB12A, MVP, MX1, MYBBP1A, MYH10, MYH11, MYH14, MYH9, MYL12B, MYL6, MYL6B, MYO15B, MYO1B, MYO1C, MYO1E, MYO1F, MYO6, MYOF, NAAA, NACA, NACC1, NADSYN1, NAGLU, NAP1L1, NAPA,
NAPG, NAT10, NBN, NCAPD2, NCAPG, NCAPH, NCKAP1, NCOR1, NCOR2, NCSTN, NDC80, NEDD1, NEDD4, NEK6, NEK9, NELFB, NELFCD, NEU1, NF1, NF2, NFIC, NFKB2, NHERF1, NIBAN2, NIF3L1,
NIPBL, NKIRAS2, NME1, NME2, NOLC1, NONO, NPEPPS, NPM1, NR2C2, NR2F2, NR2F6, NRAS, NRG1, NSDHL, NSF, NSUN5, NTPCR, NUCLEOLIN, NUDC, NUDT21, NUF2, NUMA1, NUP107, NUP153, NUP155,
NUP37, NUP93, OLA1, OPA1, ORC2, ORC3, OSBP, OSBPL11, OSBPL3, OSBPL8, OTUB1, P4HB, PABPC1, PABPN1, PACSIN2, PAICS, PAK1, PAK4, PARP1, PARP4, PARVA, PARVB, PAXIP1, PBRM1, PCBP1,
PCBP2, PCF11, PCK2, PCNA, PCNT, PCTP, PCYOX1, PDCD4, PDCD6, PDCD6IP, PDIA3, PDIA4, PDLIM7, PDS5A, PDS5B, PDXK, PDZD8, PELO, PELP1, PFKFB2, PFKL, PFKM, PFKP, PFN1, PGAM5,
PGK1, PGM2, PHGDH, PHLDA2, PHLDA3, PICALM, PICK1, PIK3R1, PIK3R4, PIP4K2C, PITPNA, PITPNM1, PKLR, PKM, PKN2, PKP3, PLA2G4A, PLCB3, PLCD3, PLEC, PLEK2, PLEKHA1, PLEKHF2, PLIN3, PLK1,
PLRG1, PLS1, PMF1, PNN, POGZ, POLD1, POLE, POLR1C, POLR2A, POLR2E, POLR3D, POLR3E, PPFIA1, PPIA, PPIB, PPM1B, PPM1D, PPP1CA, PPP2R1A, PPP2R1B, PPP2R2A, PPP2R2D, PPT1, PRCC, PRDX1,
PRDX2, PRDX3, PRDX6, PRKAA1, PRKAB1, PRKAG1, PRKAR2A, PRKCA, PRKDC, PRP4K, PRPF19, PRPF3, PRPF40A, PRPF6, PRPF8, PRPS2, PRXL2A, PSAP, PSEN1, PSMA5, PSMA7, PSMB2, PSMC1, PSMC2, PSMC3,
PSMC4, PSMC5, PSMC6, PSMD1, PSMD11, PSMD12, PSMD13, PSMD2, PSMD3, PSMD6, PSTPIP2, PTBP1, PTBP2, PTBP3, PTER, PTK2, PTK2B, PTP4A1, PTPN1, PTPN6, PTPN9, PUF60, PUM1, PUM2, PURA,
PUS1, PWP1, PYGB, RAB10, RAB11A, RAB11B, RAB13, RAB18, RAB1A, RAB1B, RAB20, RAB21, RAB25, RAB2A, RAB35, RAB3GAP2, RAB43, RAB5A, RAB5B, RAB5C, RAB7A, RAB8A, RAB9A, RABL2A, RAC1,
RAC2, RACGAP1, RACK1, RAD18, RAD21, RAD50, RAE1, RALA, RALB, RALY, RAN, RANBP1, RANBP2, RANGAP1, RAP1A, RAP1GDS1, RAP2B, RAP2C, RAVER1, RB1, RBBP4, RBBP5, RBBP7, RBM10, RBM14,
RBM15, RBM17, RBM39, RBM4, RBM45, RBM7, RBMX, RBX1, RCC2, RCOR1, RELL1, REPS1, RFC2, RFC3, RFC4, RFC5, RFX1, RFX5, RHEB, RHOA, RHOF, RHOG, RHOT1, RHOT2, RIC8A,
RIF1, RIN1, RING1, RINT1, RIOK1, RMND1, RNASEH2C, RNF130, RNF17, RNF2, RNF32-DT, ROCK1, ROCK2, RPL12, RPL13, RPL17, RPL18, RPL19, RPL22, RPL23A, RPL24, RPL3, RPL31, RPL36, RPL4,
RPL7A, RPL8, RPLP0, RPS10, RPS11, RPS13, RPS14, RPS16, RPS18, RPS19, RPS2, RPS24, RPS25, RPS3, RPS6KA1, RPS6KA3, RPS6KA4, RPS6KA5, RPS6KB2, RPS7, RRAS, RRAS2, RSU1, RTCB, RUFY1,
RUVBL1, RUVBL2, RXRB, SACM1L, SARS1, SART1, SCAF8, SCAMP1, SCAMP2, SCAMP3, SCAMP4, SCARB2, SCFD2, SCP2, SCRIB, SCYL1, SCYL2, SDF4, SEC22B, SEC23A, SEC23B, SEC24C, SEC31A, SEC31B, SEC61A1,
SEC61B, SEC61G, SEH1L, SEL1L, SELENBP1, SENP3, SEPTIN10, SEPTIN11, SEPTIN2, SEPTIN7, SEPTIN8, SEPTIN9, SERBP1, SERPINB1, SERPINB6, SET, SETX, SF3A1, SF3A2, SF3A3, SF3B1, SF3B2, SF3B3, SF3B4, SFI1,
SFPQ, SFT2D2, SGK3, SGTA, SH2D3A, SH3BP1, SH3GL2, SH3GLB1, SH3GLB2, SHC1, SHD, SHMT2, SHOC2, SHROOM3, SIGMAR1, SIN3A, SKP1, SLC12A1, SLC12A2, SLC12A3, SLC12A6, SLC30A9, SLC3A2, SLFN5, SMAD2,
SMAD4, SMARCA2, SMARCA5, SMARCAD1, SMARCB1, SMARCC1, SMARCC2, SMARCD1, SMARCE1, SMC1A, SMC2, SMC3, SMC4, SMCHD1, SMG1, SMN2, SMURF1, SNAP23, SNAP29, SNAPC4, SNAPIN, SND1, SNF8, SNRNP200, SNRNP40,
SNRNP70, SNRPA, SNRPA1, SNRPB2, SNRPD1, SNRPD3, SNRPE, SNTB2, SNUPN, SNW1, SNX1, SNX12, SNX13, SNX14, SNX15, SNX17, SNX2, SNX27, SNX3, SNX4, SNX5, SNX6, SNX7, SNX8, SNX9,
SPC25, SPEN, SPTAN1, SPTBN1, SQSTM1, SREK1, SRP14, SRP19, SRP54, SRP68, SRP72, SRRM1, SRRM2, SRSF1, SRSF11, SRSF2, SRSF3, SRSF4, SRSF5, SRSF6, SRSF7, SSBP1, SSUH2, ST13P4, STAB1,
STAG1, STAG2, STAM, STARD10, STARD7, STAT1, STAT3, STAT5A, STAT5B, STAT6, STEAP3, STK24, STK38, STK39, STOML2, STRN3, STX12, STX17, STX18, STX3, STX4, STX5, STX7, STXBP2, STXBP3,
SUGT1, SUMO1, SUPT16H, SUPV3L1, SYK, SYMPK, SYNCRIP, SYNE1, SYNJ2BP, TAF12, TAF15, TAF5L, TAF9, TAGLN2, TALDO1, TANC2, TAOK1, TAOK3, TAP1, TAP2, TARDBP, TBC1D1, TBC1D10B, TBC1D15, TBC1D17,
TBC1D4, TBC1D9B, TBL1XR1, TCP1, TELO2, TGFBR1, TGFBR2, TGFBRAP1, THAP1, THOC1, THOC2, THRAP3, TIAL1, TIMM44, TJP2, TKFC, TKT, TLN1, TLN2, TM9SF1, TMED1, TMED10, TMOD3, TMPO, TMX1,
TNFAIP2, TNFAIP8, TNK1, TNPO1, TNPO2, TOX4, TP53I3, TPI1, TPM1, TPM3, TPR, TPT1, TPX2, TRAP1, TRAPPC3, TRAPPC4, TRAPPC5, TRIM21, TRIM25, TRIM28, TRIP12, TRIP13, TRMT1L, TRRAP, TRUB1,
TSC1, TSG101, TTC19, TTC39B, TTI1, TTK, TUBA1A, TUBA1B, TUBA1C, TUBA3C, TUBA3E, TUBA4A, TUBB, TUBB1, TUBB2A, TUBB3, TUBB4B, TUBG1, TUBGCP2, TUBGCP3, TUBGCP4, TUFM, TWF1, TXLNA, TXN,
U2AF1, U2AF2, U2SURP, UBA1, UBA5, UBA6, UBC, UBE2L3, UBE2M, UBE2N, UBE2O, UBE2Q1, UBE2S, UBL4A, UBN1, UBQLN1, UBXN1, UCHL5, UGDH, UMPS, UNC45A, UNC93B1, UPF1, UPF2, URGCP,
USE1, USO1, USP10, USP24, USP39, USP48, USP5, USP9X, VAC14, VAMP3, VAPA, VAPB, VASP, VCL, VCP, VIM, VPS11, VPS16, VPS18, VPS25, VPS26A, VPS28, VPS29, VPS33A, VPS33B,
VPS35, VPS36, VPS37B, VPS39, VPS45, VPS51, VPS52, VRK1, VSNL1, VTA1, WAPL, WASH2P, WASHC4, WASHC5, WDFY1, WDFY3, WDR1, WDR11, WDR18, WDR33, WDR5, WIZ, WLS, WNK1, WNK4,
WRNIP1, XPO1, XPO4, XPO5, XPO6, XPO7, XPOT, XRCC5, XRCC6, XRN2, YBX1, YBX3, YEATS4, YIF1A, YKT6, YLPM1, YTHDC2, YWHAB, YWHAE, YWHAZ, YY1, ZBTB7C, ZC3HC1, ZFPL1, ZNF326,
ZNF638, ZNFX1, ZW10, ZWILCH
